Organism: Homo sapiens
Source: Enrichr library Rummagene transcription factors
Set type: gene sets mined from supplementary tables of open-access papers
Resource: https://rummagene.com/

Genes (734):
ABCC8, ABO, ACOT4, ACTA1, ACTL6B, ADAM19, ADAMTS10, ADAMTS18, ADAMTS19, ADAMTS5, ADAMTSL3, ADARB2, ADCY1, ADCY4, ADCY5, ADCY8, ADCYAP1, ADCYAP1R1, ADD2, ADGRA2, ADHFE1, ADRA1A, ADRA1B, ADRA1D, ADRA2A,
ADRB3, AEBP1, AGTR1, AJAP1, ALDH1A2, ALDH1A3, ALOX15, ALPL, ALX4, ANKLE1, ANKRD45, ANXA6, AOX1, AP3B1, APC, AQP3, ARHGEF2, ARHGEF25, ARL10, ASTN1, ATP10A, ATP5MC2, ATP6V0C, ATRNL1, B3GAT1,
B3GNT6, BAIAP3, BARHL2, BCL2, BNC1, BNIP3, BRSK2, BSN, BTBD10, BTG4, C1QTNF1, C1QTNF5, CA3, CACNA1A, CACNA1C, CACNA1G, CACNA1H, CACNB2, CADPS, CALCA, CALCR, CAPS2, CARTPT, CAVIN3, CBLN2,
CBLN4, CBS, CCDC178, CCDC181, CCDC38, CCDC8, CCK, CCNA1, CCND2, CD200, CD302, CD320, CD38, CD70, CD8A, CD8B, CD8B2, CD9, CDCA7L, CDH13, CDH6, CDH8, CDO1, CERK, CFAP100,
CFAP418, CFAP46, CHAT, CHFR, CHGB, CHODL, CIART, CIDEA, CKB, CLDN11, CLMP, CMTM3, CNN1, CNTN1, CNTNAP2, COCH, COL11A1, COL12A1, COL15A1, COL23A1, COL27A1, COL5A1, COL6A2, COL7A1, COL9A3,
COLEC12, CORO6, CPNE7, CPNE8, CPT1C, CPXM1, CPZ, CRABP1, CRHR2, CRIP1, CRMP1, CRYBA2, CSMD3, CTNNA2, CUX2, CXCL1, CXCL14, CXCL2, CXCL3, CYP1B1, CYP4X1, CYYR1, DAB1, DAW1, DCC,
DCDC2, DES, DGKZ, DKK2, DKK3, DLK1, DLX2, DMC1, DMRT1, DMRT2, DNAAF11, DNAJB6, DNAJB9, DNM3, DOC2A, DOK1, DPYS, DPYSL4, DPYSL5, DRC2, DRD1, DRD4, DSCAML1, DSE, DSG2,
DUSP15, EBF1, EBF3, ECHDC3, EDN3, EDNRB, EGFR, EIF5A2, ELAPOR1, ELAVL2, ELOVL2, EMX2, EN1, ENTPD5, EPHA10, EPHA5, EPHB1, EVC, EVX1, EYA2, EYA4, F2R, FADS2, FAIM2, FAM43B,
FBLIM1, FBXL16, FEZF2, FGF10, FGF2, FGF3, FGFR3, FKBP11, FKBP1B, FLI1, FLRT2, FLT3, FMO5, FOXA1, FOXA2, FOXB1, FOXC2, FOXE1, FOXE3, FOXF1, FOXF2, FOXG1, FOXJ1, FRZB, FSCN1,
FZD10, FZD2, GABRA2, GABRA4, GABRB1, GAD2, GALNT14, GALR1, GAS7, GATA4, GATA5, GCM2, GDA, GDAP1L1, GDF10, GFOD1, GFPT2, GFRA1, GJA4, GJD2, GLDC, GLP1R, GNA14, GNB4, GNG4,
GNG8, GPC6, GPER1, GPHN, GPR150, GPR6, GPR68, GPR83, GPX3, GPX7, GREM1, GRIA2, GRIA4, GRIK1, GRIK3, GRIN2A, GRIN3A, GRK2, GRK3, GRM6, GRM7, GRP, GSC, GSC2, GSTM2,
GSTM3, GSTO2, GSX1, GSX2, GUCY2D, GYPC, H4C1, H4C11, H4C12, H4C13, H4C14, H4C15, H4C16, H4C2, H4C3, H4C4, H4C5, H4C6, H4C8, H4C9, HAAO, HAND1, HAND2, HBQ1, HCN1,
HCN2, HHEX, HHIP, HIC1, HLF, HOXA11, HOXB13, HOXB5, HOXB8, HOXC11, HOXC5, HOXD8, HOXD9, HPDL, HPSE2, HS3ST2, HS3ST3A1, HSF4, HSPA1A, HTR1B, HTR4, HTR6, HTR7, HTRA1, HTRA3,
HUNK, ICAM4, ID4, IGFBP5, IGFBP7, IL6ST, IRF4, IRF8, ISL1, ITGA4, ITGA8, ITGB5, ITPKB, JAM2, JAM3, KANK1, KANK4, KCNA1, KCNA4, KCNA6, KCNB2, KCNC2, KCNC3, KCNC4, KCNE3,
KCNH2, KCNH7, KCNIP1, KCNJ2, KCNK12, KCNK9, KCNMA1, KCNQ2, KCNQ3, KCNQ5, KCNS2, KCNV1, KCTD8, KDR, KHDRBS2, KIF1A, KIRREL1, KISS1R, KIT, KL, KLF11, KLF14, KLF2, KLK10, KMT2C,
KNL1, KRT19, LAMA1, LAMA2, LAMA5, LATS2, LBX1, LHX1, LHX2, LHX5, LIMK1, LIN28A, LMX1A, LMX1B, LPIN2, LPL, LRIG1, LRP2, LRRN2, LRRTM1, LTBP2, LXN, MAGI2, MAP2K2, MAPK12,
MAPK8IP1, MATN2, MECOM, MEGF10, MEGF11, MFRP, MGAT5B, MICU3, MKX, MLH1, MMP25, MOS, MOSPD3, MPLKIP, MPP2, MSX1, MT1X, MT2A, MT3, MTARC1, MTF1, MTNR1A, MX1, MX2, MYADM,
MYBL2, MYH11, MYO3A, MYRIP, NALCN, NCAM2, NECAB2, NEFH, NEFL, NEFM, NELL1, NEUROD1, NEUROG1, NEUROG3, NID2, NKX2-2, NKX2-5, NKX2-8, NKX6-2, NMBR, NOS1, NOVA1, NOX4, NPBWR1, NPR3,
NPY, NPY2R, NR2E1, NR6A1, NRG1, NRN1, NSG1, NTNG1, NTRK2, NTRK3, OAT, OCA2, OCIAD2, ODAD2, OLFM1, OLIG3, OTOP3, OTP, OXCT1, OXCT2, PALM2AKAP2, PAQR9, PAX7, PCDH7, PCDHA13,
PCDHAC1, PCDHB15, PCDHB2, PCDHGA12, PCDHGB4, PCDHGB7, PCDHGC4, PCGF6, PDE1C, PDE3A, PDE4B, PDGFD, PDLIM3, PDPN, PDZRN3, PENK, PER1, PEX5L, PGAM5, PHACTR3, PHF21B, PHOX2A, PHYHIPL, PITX2, PLCB1,
PLSCR1, PODN, POU3F1, POU4F1, POU4F2, POU4F3, PPFIA2, PPM1M, PPP1R16B, PRDM14, PRDM16, PREX2, PRKAR1B, PRKCB, PRKCQ, PRMT8, PROK2, PRRX2, PTGDR, PTGER2, PTGFR, PTGIS, PTGR1, PTPRN, PTPRR,
PTPRT, PXDC1, PXDN, PYGO1, QRFPR, RAB31, RAC3, RAMP2, RARB, RASGRF2, RASSF1, RAX, RBBP8, RBFOX1, RBP1, REEP2, RELN, REM1, RET, RFTN1, RFX4, RGCC, RHBDL1, RIC3, RIMS4,
RND2, RNF39, RORA, RPL39L, RPP25, RPRM, RSPH9, RSPO2, RUNX3, RXFP3, RYR2, SALL1, SALL3, SARM1, SATB2, SCARF2, SCRT2, SCUBE1, SCUBE3, SERPING1, SFRP1, SFRP2, SFRP4, SFRP5, SHD,
SHF, SIX6, SLC10A4, SLC12A7, SLC13A5, SLC16A12, SLC19A3, SLC22A16, SLC22A3, SLC22A5, SLC24A3, SLC2A14, SLC2A3, SLC32A1, SLC35F3, SLC35G2, SLC38A4, SLC5A8, SLC6A15, SLC6A2, SLC6A20, SLC6A3, SLC9A3, SLIT2, SLITRK5,
SMO, SMOC1, SMOC2, SNAP25, SNCA, SNCAIP, SORCS3, SOX11, SOX14, SOX8, SPAG6, SPARC, SPATA6L, SPDYA, SPINT1, SPOCK2, SPON1, SPTB, SSBP3, SST, SSTR2, ST6GAL1, ST6GALNAC5, ST8SIA1, ST8SIA2,
ST8SIA5, STAC2, STAR, STOM, STXBP6, SULT1A1, SULT1A2, SULT1A3, SULT1A4, SULT4A1, SURF6, SYDE1, SYN2, SYNDIG1, SYNM, SYT2, SYT5, SYT6, TAC1, TACR3, TAFA4, TAL1, TAMALIN, TBCA, TBCD,
TBX20, TBX21, TBX5, TBXT, TCERG1L, TCF4, TCF7L1, TEKT2, TERT, TF, TFPI2, THBS2, THBS4, THUMPD3, THY1, TLL1, TLX2, TLX3, TM6SF1, TMEFF2, TMEM106A, TMEM121, TMEM176A, TMEM44, TNFRSF10A,
TNFRSF10B, TNFRSF10C, TNFRSF10D, TNFRSF11B, TNFRSF8, TNS2, TPPP3, TRAF3IP2, TRH, TRIM58, TRPA1, TRPC1, TRPC6, TSPO, TTC12, TTYH1, TWIST1, UBTD1, UBXN10, UCHL1, UGDH, UNC5A, UPF3A, UPK3A, UTF1,
VASH1, VAV3, VAX1, VGF, VGLL2, VILL, VIM, VIPR2, VSTM4, VSX1, VSX2, VWC2, WHRN, WIF1, WNK2, WNT2, WRAP73, WT1, ZDHHC1, ZFP28, ZFP41, ZFP42, ZIC2, ZNF121, ZNF354C,
ZNF486, ZNF506, ZNF606, ZNF667, ZNF679, ZNF722, ZNF735, ZPBP, ZSCAN12

Gene list: PMC4063835-epi-9-760-s02.xls-MI Vs NU-SYMBOL MITF
Study: PMC4063835
